Executive dysfunction
Homo sapiens, Enrichr library DisGeNET

Set type: genes associated with a disease
Resource: https://www.disgenet.org

Genes (14):
- ANKK1 (ankyrin repeat and kinase domain containing 1)
- APOE (apolipoprotein E)
- BDNF (brain derived neurotrophic factor)
- CACNA1C (calcium voltage-gated channel subunit alpha1 C)
- COMT (catechol-O-methyltransferase)
- DRD2 (dopamine receptor D2)
- EBPL (EBP like)
- ELK3 (ETS transcription factor ELK3)
- FMR1 (fragile X messenger ribonucleoprotein 1)
- NGF (nerve growth factor)
- PSEN2 (presenilin 2)
- SFXN1 (sideroflexin 1)
- SLC6A3 (solute carrier family 6 member 3)
- SPG11 (SPG11 vesicle trafficking associated, spatacsin)
